Disease: Charcot-Marie-Tooth disease recessive intermediate B
Species: Danio rerio
Database: Alliance of Genome Resources disease annotations
Description: A Charcot-Marie-Tooth disease intermediate type that has material basis in compound heterozygous mutation in the KARS gene on chromosome 16q23.
Identifier: DOID:0110204
Synonyms: autosomal recessive intermediate Charcot-Marie-Tooth disease type B; Charcot-Marie-Tooth neuropathy recessive intermediate B; CMTRIB; RI-CMTB
Parent terms: is a Charcot-Marie-Tooth disease intermediate type; is a autosomal recessive disease
Evidence codes: IEA electronic annotation

Associated genes (1):
- kars1 (lysyl-tRNA synthetase 1): implicated via orthology, IEA based on KARS1 (Hsa), KRS1 (Sce)
